# regulation of oligodendrocyte progenitor proliferation

Organism: Rattus norvegicus
Source: Gene Ontology annotations
Aspect: biological process
Evidence codes: IDA direct assay; ISO sequence orthology; ISS sequence or structural similarity

Any process that modulates the frequency, rate or extent of oligodendrocyte progenitor proliferation.

Genes annotated directly (5):
- Ptprz1 (protein tyrosine phosphatase, receptor type Z1): involved in, ISS; ISO
- Cdh2 (cadherin 2): acts upstream of or within, ISO
- Afdn (afadin, adherens junction formation factor): acts upstream of or within, ISO
- Adcyap1 (adenylate cyclase activating polypeptide 1): involved in, IDA PMID:16989910
- Emx1 (empty spiracles homeobox 1): acts upstream of or within, ISO

Further genes annotated to more specific terms (10):
Tf, Shh, Gjc2, Cntf, Sirt2, Lrp2, Cntfr, Nog, Gdpd2, Lyn

Identifier: GO:0070445
Synonyms: regulation of oligodendrocyte precursor proliferation
Parent terms: is a regulation of neural precursor cell proliferation
Regulates: regulates oligodendrocyte progenitor proliferation
Child terms with annotated genes: negative regulation of oligodendrocyte progenitor proliferation (4); positive regulation of oligodendrocyte progenitor proliferation (6)
